Transcription factor: NELFB (negative elongation factor complex member B)
Species: Homo sapiens
Database: TransmiR v3, ChIP-seq

Level 1: binding at a predicted promoter (103):
hsa-mir-101-1, hsa-mir-10392, hsa-mir-10393, hsa-mir-10394, hsa-mir-10396a, hsa-mir-10397, hsa-mir-106b, hsa-mir-1183, hsa-mir-12115, hsa-mir-12119, hsa-mir-12122, hsa-mir-12127, hsa-mir-1225, hsa-mir-1234, hsa-mir-1268b, hsa-mir-1271, hsa-mir-1288, hsa-mir-1302-10, hsa-mir-1302-2, hsa-mir-1302-3, hsa-mir-1538, hsa-mir-1843, hsa-mir-190a, hsa-mir-197, hsa-mir-219a-1,
hsa-mir-2355, hsa-mir-2467, hsa-mir-25, hsa-mir-26a-1, hsa-mir-2861, hsa-mir-3085, hsa-mir-3124, hsa-mir-3134, hsa-mir-3143, hsa-mir-3155a, hsa-mir-3180-1, hsa-mir-3180-2, hsa-mir-3180-3, hsa-mir-3180-4, hsa-mir-3180-5, hsa-mir-3184, hsa-mir-3188, hsa-mir-3190, hsa-mir-33b, hsa-mir-342, hsa-mir-3648-2, hsa-mir-3661, hsa-mir-3671, hsa-mir-3678, hsa-mir-3913-1,
hsa-mir-3913-2, hsa-mir-3960, hsa-mir-4440, hsa-mir-4441, hsa-mir-4486, hsa-mir-4514, hsa-mir-4515, hsa-mir-4522, hsa-mir-4638, hsa-mir-4669, hsa-mir-4674, hsa-mir-4683, hsa-mir-4746, hsa-mir-4753, hsa-mir-4754, hsa-mir-4757, hsa-mir-4797, hsa-mir-5087, hsa-mir-5188, hsa-mir-5194, hsa-mir-551a, hsa-mir-5584, hsa-mir-563, hsa-mir-564, hsa-mir-5693,
hsa-mir-586, hsa-mir-6073, hsa-mir-6090, hsa-mir-611, hsa-mir-6132, hsa-mir-626, hsa-mir-632, hsa-mir-639, hsa-mir-6511a-2, hsa-mir-6516, hsa-mir-6529, hsa-mir-658, hsa-mir-6757, hsa-mir-6770-2, hsa-mir-6777, hsa-mir-6782, hsa-mir-6825, hsa-mir-6859-2, hsa-mir-6871, hsa-mir-7112, hsa-mir-760, hsa-mir-7845, hsa-mir-7976, hsa-mir-8076, hsa-mir-93,
hsa-mir-9718, hsa-mir-9851, hsa-mir-9903

Level 2: binding at a promoter supported by high-throughput data (318):
hsa-mir-96, hsa-mir-3122, hsa-mir-103a-2, hsa-mir-6070, hsa-mir-6845, hsa-mir-92a-1, hsa-mir-544b, hsa-mir-409, hsa-mir-3153, hsa-mir-4523, hsa-mir-6888, hsa-mir-3121, hsa-mir-4285, hsa-mir-6840, hsa-mir-4747, hsa-mir-630, hsa-mir-4782, hsa-mir-1273c, hsa-mir-4504, hsa-mir-6848, hsa-mir-20a, hsa-mir-5697, hsa-mir-607, hsa-mir-30b, hsa-mir-548d-1,
hsa-mir-4292, hsa-mir-5585, hsa-mir-27a, hsa-mir-3942, hsa-mir-191, hsa-mir-1238, hsa-mir-3912, hsa-mir-544a, hsa-mir-3064, hsa-mir-337, hsa-mir-1255b-2, hsa-mir-6751, hsa-mir-4639, hsa-mir-4999, hsa-mir-6515, hsa-mir-1185-2, hsa-mir-5582, hsa-mir-6806, hsa-mir-6857, hsa-mir-30c-1, hsa-mir-6079, hsa-mir-6849, hsa-mir-555, hsa-mir-6770-1, hsa-mir-493,
hsa-mir-1291, hsa-mir-6832, hsa-mir-541, hsa-mir-376a-1, hsa-mir-1185-1, hsa-mir-6816, hsa-mir-1292, hsa-mir-4642, hsa-mir-4751, hsa-mir-3652, hsa-mir-134, hsa-mir-3605, hsa-mir-6764, hsa-mir-620, hsa-mir-5047, hsa-mir-4648, hsa-mir-3163, hsa-mir-412, hsa-mir-4295, hsa-mir-379, hsa-mir-3658, hsa-mir-1197, hsa-mir-6850, hsa-mir-3610, hsa-mir-6889,
hsa-mir-3133, hsa-mir-6837, hsa-mir-6844, hsa-mir-376c, hsa-mir-376a-2, hsa-mir-7705, hsa-mir-4730, hsa-mir-3115, hsa-mir-6874, hsa-mir-323b, hsa-mir-5000, hsa-mir-889, hsa-let-7d, hsa-mir-6819, hsa-mir-6827, hsa-mir-5089, hsa-mir-6893, hsa-mir-6859-1, hsa-mir-638, hsa-mir-1248, hsa-mir-939, hsa-mir-3127, hsa-mir-4774, hsa-mir-182, hsa-mir-487b,
hsa-mir-6797, hsa-mir-323a, hsa-mir-381, hsa-mir-4498, hsa-mir-423, hsa-mir-4706, hsa-mir-6743, hsa-mir-6859-3, hsa-mir-548k, hsa-mir-345, hsa-mir-3150a, hsa-mir-4453, hsa-mir-6831, hsa-mir-300, hsa-mir-1281, hsa-mir-765, hsa-mir-1244-1, hsa-mir-136, hsa-mir-4668, hsa-mir-4644, hsa-mir-3146, hsa-mir-3165, hsa-mir-494, hsa-mir-6514, hsa-mir-558,
hsa-mir-4750, hsa-mir-4742, hsa-mir-671, hsa-mir-369, hsa-mir-3677, hsa-let-7a-1, hsa-mir-6511b-1, hsa-mir-4775, hsa-mir-28, hsa-mir-484, hsa-mir-183, hsa-mir-6812, hsa-mir-619, hsa-mir-1193, hsa-mir-18a, hsa-mir-665, hsa-mir-3662, hsa-mir-432, hsa-mir-6506, hsa-mir-3680-1, hsa-mir-940, hsa-mir-4745, hsa-mir-3917, hsa-mir-4258, hsa-mir-656,
hsa-mir-3941, hsa-mir-634, hsa-mir-5001, hsa-mir-22, hsa-mir-433, hsa-mir-6852, hsa-mir-3198-2, hsa-mir-3614, hsa-mir-4741, hsa-mir-589, hsa-mir-2909, hsa-mir-1302-11, hsa-mir-1825, hsa-mir-659, hsa-mir-4680, hsa-mir-30d, hsa-mir-487a, hsa-mir-340, hsa-mir-4666a, hsa-mir-7161, hsa-mir-376b, hsa-mir-548n, hsa-mir-668, hsa-mir-762, hsa-mir-380,
hsa-mir-648, hsa-mir-6511b-2, hsa-mir-4647, hsa-mir-19a, hsa-mir-491, hsa-mir-4422, hsa-mir-548aq, hsa-mir-30e, hsa-mir-7111, hsa-mir-3138, hsa-mir-4749, hsa-mir-7706, hsa-mir-6165, hsa-mir-4657, hsa-mir-655, hsa-mir-24-2, hsa-mir-4723, hsa-mir-3140, hsa-mir-7-1, hsa-mir-4748, hsa-mir-7109, hsa-mir-6818, hsa-mir-320a, hsa-mir-548al, hsa-mir-877,
hsa-let-7i, hsa-mir-6805, hsa-mir-495, hsa-mir-5088, hsa-mir-4722, hsa-mir-6766, hsa-let-7f-1, hsa-mir-6762, hsa-mir-4459, hsa-mir-6779, hsa-mir-4673, hsa-mir-6868, hsa-mir-554, hsa-mir-4444-1, hsa-mir-4635, hsa-mir-6770-3, hsa-mir-3944, hsa-mir-6727, hsa-mir-16-2, hsa-mir-6836, hsa-mir-4470, hsa-mir-643, hsa-mir-5091, hsa-mir-411, hsa-mir-6728,
hsa-mir-1304, hsa-mir-581, hsa-mir-3680-2, hsa-mir-937, hsa-mir-15b, hsa-mir-4804, hsa-mir-6877, hsa-mir-654, hsa-mir-6821, hsa-mir-127, hsa-mir-6870, hsa-mir-377, hsa-mir-1909, hsa-mir-593, hsa-mir-382, hsa-mir-4655, hsa-mir-6793, hsa-mir-6729, hsa-mir-6769a, hsa-mir-744, hsa-mir-612, hsa-mir-7106, hsa-mir-6501, hsa-mir-4651, hsa-mir-496,
hsa-mir-3615, hsa-mir-154, hsa-mir-8072, hsa-mir-107, hsa-mir-431, hsa-mir-6783, hsa-mir-6838, hsa-mir-19b-1, hsa-mir-613, hsa-mir-299, hsa-mir-4517, hsa-mir-103a-1, hsa-mir-4786, hsa-mir-218-1, hsa-mir-32, hsa-mir-6853, hsa-mir-485, hsa-mir-3609, hsa-mir-644a, hsa-mir-6866, hsa-mir-7704, hsa-mir-641, hsa-mir-770, hsa-mir-151a, hsa-mir-4681,
hsa-mir-329-1, hsa-mir-6755, hsa-mir-1273d, hsa-mir-6789, hsa-mir-6826, hsa-mir-3620, hsa-mir-6847, hsa-mir-6787, hsa-mir-4707, hsa-mir-590, hsa-mir-550a-2, hsa-mir-6739, hsa-mir-539, hsa-mir-5096, hsa-mir-6511a-1, hsa-mir-543, hsa-mir-6775, hsa-mir-425, hsa-mir-3940, hsa-mir-410, hsa-mir-1296, hsa-mir-329-2, hsa-mir-4779, hsa-mir-3193, hsa-mir-636,
hsa-mir-6807, hsa-mir-4755, hsa-mir-3177, hsa-mir-623, hsa-mir-1227, hsa-mir-3175, hsa-mir-1226, hsa-mir-4469, hsa-mir-562, hsa-mir-758, hsa-mir-23a, hsa-mir-1537, hsa-mir-17, hsa-mir-3684, hsa-mir-4771-2, hsa-mir-4449, hsa-mir-370, hsa-mir-6839
